PROS1 (Homo sapiens): relations recorded in curated interaction databases

PROS1 interacts with ADIPOQ (BioGRID) [PMID 33961781]; BMP4 (IntAct/BioGRID) [PMID 28514442]; C4BPA (HPRD) [PMID 10744423]; C4BPB (IntAct/BioGRID/HPRD) [PMID 9628846, 12492479, 26186194, 28514442, 33961781]; CFC1 (BioGRID) [PMID 33961781]; CST11 (BioGRID) [PMID 33961781]; DEFB136 (BioGRID) [PMID 33961781]; E2F4 (BioGRID) [PMID 35253629]; ECEL1 (BioGRID) [PMID 33961781]; EDN3 (BioGRID) [PMID 33961781]; ELSPBP1 (BioGRID) [PMID 33961781]; F10 (HPRD) [PMID 8146182]; F2 (HPRD) [PMID 12490286]; F5 (BioGRID/HPRD) [PMID 8428962, 10593904]; F8 (BioGRID/HPRD) [PMID 7620160]; FBXO6 (BioGRID) [PMID 22268729]; FCGR3B (BioGRID) [PMID 33961781]; GLIPR1L2 (BioGRID) [PMID 33961781]; HLA-A (IntAct) [PMID 32814053]; KAT5 (IntAct) [PMID 32814053]; LLCFC1 (BioGRID) [PMID 33961781]; LMO3 (IntAct) [PMID 32814053]; LY86 (BioGRID) [PMID 33961781]; LYZL1 (BioGRID) [PMID 33961781]; LYZL2 (IntAct/BioGRID) [PMID 28514442, 33961781].
PROS1 interacts with NAAA (BioGRID) [PMID 33961781]; NPM1 (BioGRID) [PMID 23402259]; NXPH3 (BioGRID) [PMID 33961781]; OPTN (IntAct) [PMID 32814053]; PAEP (BioGRID) [PMID 33961781]; PPIA (IntAct) [PMID 32814053]; PRG2 (BioGRID) [PMID 33961781]; PRKCA (IntAct) [PMID 32814053]; PROC (IntAct/BioGRID/HPRD) [PMID 1615482, 28514442]; RARA (BioGRID) [PMID 23402259]; RLN1 (BioGRID) [PMID 33961781]; RPSA (BioGRID) [PMID 21988832]; SDF2L1 (BioGRID) [PMID 33961781]; SETDB1 (IntAct) [PMID 32814053]; SIRPD (BioGRID) [PMID 33961781]; SLURP1 (BioGRID) [PMID 33961781]; TBK1 (BioGRID) [PMID 21988832]; TCTN2 (IntAct/BioGRID) [PMID 28514442, 33961781]; TFPI2 (BioGRID) [PMID 33961781]; TGOLN2 (BioGRID) [PMID 35696571]; TYRO3 (HPRD) [PMID 8641360]; VEGFD (BioGRID) [PMID 33961781]; WNT5A (BioGRID) [PMID 33961781]; YWHAG (IntAct) [PMID 32814053]; ZPBP2 (IntAct/BioGRID) [PMID 26186194, 28514442, 33961781].